Organism: Mus musculus
Source: Alliance of Genome Resources disease annotations
Evidence codes: IEA electronic annotation

Associated genes (11):
- H2-Q8 (histocompatibility 2, Q region locus 8): implicated via orthology, IEA based on HLA-A (Hsa)
- H2-Q7 (histocompatibility 2, Q region locus 7): implicated via orthology, IEA based on HLA-A (Hsa)
- H2-K1 (histocompatibility 2, K1, K region): implicated via orthology, IEA based on HLA-A (Hsa)
- H2-D1 (histocompatibility 2, D region locus 1): implicated via orthology, IEA based on HLA-A (Hsa)
- H2-Q4 (histocompatibility 2, Q region locus 4): implicated via orthology, IEA based on HLA-A (Hsa)
- H2-Q6 (histocompatibility 2, Q region locus 6): implicated via orthology, IEA based on HLA-A (Hsa)
- H2-Q10 (histocompatibility 2, Q region locus 10): implicated via orthology, IEA based on HLA-A (Hsa)
- H2-L (histocompatibility 2, D region locus L): implicated via orthology, IEA based on HLA-A (Hsa)
- H2-Q1 (histocompatibility 2, Q region locus 1): implicated via orthology, IEA based on HLA-A (Hsa)
- H2-Q2 (histocompatibility 2, Q region locus 2): implicated via orthology, IEA based on HLA-A (Hsa)
- H2-T23 (histocompatibility 2, T region locus 23): implicated via orthology, IEA based on HLA-A (Hsa)

Further genes annotated to more specific terms (109):
- Ace (angiotensin I converting enzyme)
- Adamts13 (ADAM metallopeptidase with thrombospondin type 1 motif 13)
- Adipoq (adiponectin, C1Q and collagen domain containing)
- Ager (advanced glycosylation end product-specific receptor)
- Agt (angiotensinogen)
- Anxa5 (annexin A5)
- Arpc2 (actin related protein 2/3 complex, subunit 2)
- Bank1 (B cell scaffold protein with ankyrin repeats 1)
- Bdnf (brain derived neurotrophic factor)
- C3 (complement component 3)
- Cav1 (caveolin 1, caveolae protein)
- Ccl12 (C-C motif chemokine ligand 12)
- Ccl2 (C-C motif chemokine ligand 2)
- Ccl20 (C-C motif chemokine ligand 20)
- Ccl3 (C-C motif chemokine ligand 3)
- Ccl4 (C-C motif chemokine ligand 4)
- Ccr6 (C-C motif chemokine receptor 6)
- Cd86 (CD86 antigen)
- Cenpc1 (centromere protein C1)
- Cfb (complement factor B)
- Chi3l1 (chitinase 3 like 1)
- Clu (clusterin)
- Col1a1 (collagen, type I, alpha 1)
- Col3a1 (collagen, type III, alpha 1)
- Cp (ceruloplasmin)
- Csf1 (colony stimulating factor 1 (macrophage))
- Ctss (cathepsin S)
- Cx3cl1 (C-X3-C motif chemokine ligand 1)
- Cx3cr1 (C-X3-C motif chemokine receptor 1)
- Cxcl10 (C-X-C motif chemokine ligand 10)
- Cxcl16 (C-X-C motif chemokine ligand 16)
- Cxcl5 (C-X-C motif chemokine ligand 5)
- Cxcl9 (C-X-C motif chemokine ligand 9)
- Cxcr3 (C-X-C motif chemokine receptor 3)
- Cxcr6 (C-X-C motif chemokine receptor 6)
- Edn1 (endothelin 1)
- Eln (elastin)
- Esr1 (estrogen receptor 1 (alpha))
- Esr2 (estrogen receptor 2 (beta))
- F11r (F11 receptor)
- F2 (coagulation factor II)
- Fbn1 (fibrillin 1)
- Fcgr2b (Fc receptor, IgG, low affinity IIb)
- Fcgr3 (Fc receptor, IgG, low affinity III)
- Fli1 (Fli1 proto-oncogene, ETS transcription factor)
- Flt4 (FMS-like tyrosine kinase 4)
- Fosl2 (fos-like antigen 2)
- Gpx3 (glutathione peroxidase 3)
- Gstm1 (glutathione S-transferase, mu 1)
- Gstm2 (glutathione S-transferase, mu 2)
- Gstm3 (glutathione S-transferase, mu 3)
- Gstm6 (glutathione S-transferase, mu 6)
- H2-Aa (histocompatibility 2, class II antigen A, alpha)
- Hgf (hepatocyte growth factor)
- Hmgb1 (high mobility group box 1)
- Hnrnpl (heterogeneous nuclear ribonucleoprotein L)
- Icam1 (intercellular adhesion molecule 1)
- Ifng (interferon gamma)
- Igfbp3 (insulin-like growth factor binding protein 3)
- Il10 (interleukin 10)
- Il13 (interleukin 13)
- Il13ra1 (interleukin 13 receptor, alpha 1)
- Il17a (interleukin 17A)
- Il17f (interleukin 17F)
- Il1b (interleukin 1 beta)
- Il1r1 (interleukin 1 receptor, type I)
- Il2 (interleukin 2)
- Il23r (interleukin 23 receptor)
- Il25 (interleukin 25)
- Il27 (interleukin 27)
- Il27ra (interleukin 27 receptor, alpha)
- Il4 (interleukin 4)
- Il6 (interleukin 6)
- Irak1 (interleukin-1 receptor-associated kinase 1)
- Jak2 (Janus kinase 2)
- Jam3 (junction adhesion molecule 3)
- Kdr (kinase insert domain protein receptor)
- Lta (lymphotoxin A)
- Mmp1a (matrix metallopeptidase 1a (interstitial collagenase))
- Mmp1b (matrix metallopeptidase 1b (interstitial collagenase))
- Mmp3 (matrix metallopeptidase 3)
- Mmp9 (matrix metallopeptidase 9)
- Muc1 (mucin 1, transmembrane)
- Nat1 (N-acetyl transferase 1)
- Nat2 (N-acetyltransferase 2 (arylamine N-acetyltransferase))
- Nat3 (N-acetyltransferase 3)
- Ngf (nerve growth factor)
- Notch4 (notch 4)
- Pecam1 (platelet/endothelial cell adhesion molecule 1)
- Pf4 (platelet factor 4)
- Pgf (placental growth factor)
- Ptgs2 (prostaglandin-endoperoxide synthase 2)
- Ptpn22 (protein tyrosine phosphatase, non-receptor type 22 (lymphoid))
- Rbp4 (retinol binding protein 4, plasma)
- Selenop (selenoprotein P)
- Serpine1 (serine (or cysteine) peptidase inhibitor, clade E, member 1)
- Serpinf2 (serine (or cysteine) peptidase inhibitor, clade F, member 2)
- Slc11a1 (solute carrier family 11 (proton-coupled divalent metal ion transporters), member 1)
- Stat4 (signal transducer and activator of transcription 4)
- Tap1 (transporter 1, ATP-binding cassette, sub-family B (MDR/TAP))
- Tap2 (transporter 2, ATP-binding cassette, sub-family B (MDR/TAP))
- Tgfb1 (transforming growth factor, beta 1)
- Tgfbr1 (transforming growth factor, beta receptor I)
- Tlr2 (toll-like receptor 2)
- Top2a (topoisomerase (DNA) II alpha)
- Tslp (thymic stromal lymphopoietin)
- Vegfa (vascular endothelial growth factor A)
- Vwf (Von Willebrand factor)
- Wrn (Werner syndrome RecQ like helicase)

Disease: scleroderma
A rheumatic disease that involves the abnormal growth of connective tissue, which supports the skin and internal organs.
Identifier: DOID:419
Synonyms: dermatosclerosis
Parent terms: is a rheumatic disease; is a collagen disease
Child terms with annotated genes: systemic scleroderma (108); localized scleroderma (7)
